GRHL1 (grainyhead like transcription factor 1)
Homo sapiens, GTRD 20.06

Method: at least one ChIP-seq meta-cluster of the factor in the promoter, -1000 to +100 bp from the transcription start site

Bound genes (2848):
A2ML1, AAK1, AASDH, ABCA11P, ABCA15P, ABCB8, ABCC3, ABHD12, ABHD13, ABHD17B, ABHD17C, ABHD5, ABT1, AC002310.4, AC004053.1, AC005280.1, AC005324.5, AC005523.1, AC005614.1, AC005746.2, AC007029.1, AC007881.3, AC008083.3, AC008115.3, AC008764.5,
AC009088.3, AC009102.2, AC009163.7, AC009309.1, AC009511.2, AC009522.1, AC009961.1, AC010273.3, AC010761.2, AC010761.6, AC012313.7, AC012317.1, AC015712.7, AC015795.1, AC015813.4, AC016027.1, AC016405.2, AC016738.1, AC018442.2, AC018521.4, AC018529.1, AC018690.1, AC020910.5, AC020922.4, AC022201.2,
AC022211.3, AC022509.4, AC025162.2, AC025766.1, AC026124.2, AC027277.2, AC027801.1, AC034102.3, AC051619.7, AC055811.1, AC064801.1, AC064836.3, AC067930.1, AC068205.2, AC069503.1, AC073323.1, AC073896.4, AC074212.1, AC078929.1, AC079305.1, AC079305.3, AC083801.2, AC084018.1, AC084018.2, AC087620.1,
AC090115.1, AC091271.1, AC091965.1, AC092718.4, AC092944.1, AC093083.1, AC096649.1, AC098850.2, AC099329.2, AC104521.1, AC105219.2, AC106028.2, AC108134.3, AC108751.4, AC110769.2, AC118553.1, AC119427.1, AC124069.1, AC124944.1, AC125494.1, AC125603.1, AC131235.3, AC135048.3, AC135178.6, AC135279.4,
AC135388.1, AC144450.1, AC243773.2, AC245052.1, ACAA1, ACAD10, ACAD9, ACAN, ACBD4, ACER1, ACIN1, ACKR2, ACLY, ACOT13, ACOX1, ACP6, ACSL1, ACSM3, ACSS1, ACSS2, ACTA2, ACTG1P25, ACTN4, ACTR3, ADAM15,
ADAM9, ADAMTS7P4, ADARB1, ADAT3, ADCK5, ADGRF3, ADGRF4, ADGRF5P1, ADGRG1, ADGRG6, ADGRG7, ADIPOQ, ADK, ADPRH, AEBP2, AF213884.3, AFAP1, AFF4, AFG1L, AFG2A, AGAP3, AGBL5, AGBL5-AS1, AGPS, AIFM1,
AIMP1, AIMP2, AIRIM, AJUBA, AK2, AK7, AKAP1, AKAP13, AKAP9, AKNAD1, AKR1A1, AKR1B15, AKT1, AKT2, AKTIP, AL021578.1, AL021878.2, AL023693.1, AL034374.1, AL034428.1, AL035420.3, AL049780.2, AL080317.1, AL121578.3, AL121761.1,
AL121790.2, AL121820.2, AL137060.3, AL138760.1, AL138831.1, AL138831.2, AL157400.3, AL160411.1, AL161937.1, AL162171.1, AL162311.3, AL353708.3, AL355607.1, AL356019.1, AL357033.3, AL357673.2, AL358472.4, AL359258.2, AL365436.2, AL450992.1, AL451085.1, AL590666.3, AL590787.1, AL663074.1, AL691403.2,
AL691482.3, ALCAM, ALDH16A1, ALDH3B2, ALDH4A1, ALDH7A1, ALG10, ALG10B, ALG11, ALG2, ALG3, ALG5, ALG8, ALKBH1, ALS2, AMER1, ANAPC15, ANAPC7, ANK3, ANKFY1, ANKIB1, ANKMY1, ANKMY2, ANKRD17, ANKRD2,
ANKRD22, ANKRD24, ANKRD26, ANKRD34A, ANKRD36, ANKRD36BP2, ANKRD6, ANO6, ANP32E, ANXA4, ANXA9, AP000350.5, AP000942.2, AP001267.2, AP005432.2, AP1G1, AP2S1, AP3S2, AP5B1, APBA3, APBB3, APC, APLF, APOL2, APTR,
AQP5, AQP5-AS1, ARAP2, ARCN1, AREL1, ARHGAP1, ARHGAP12, ARHGAP17, ARHGAP24, ARHGAP27, ARHGAP32, ARHGAP4, ARHGDIG, ARHGEF19, ARHGEF2, ARHGEF25, ARHGEF37, ARID1A, ARID1B, ARID2, ARID4B, ARIH1, ARIH2, ARL14EP, ARL14EPP1,
ARL6, ARL6IP6, ARLN, ARMH3, ARRDC1, ARRDC3, ARSD, ASAH1, ASB15, ASB8, ASCC1, ASCC2, ASH1L, ASTL, ATAD2B, ATAD5, ATAT1, ATF2, ATF3, ATF7, ATF7-NPFF, ATG13, ATG16L2, ATG4C, ATL1,
ATOX1, ATP10B, ATP13A1, ATP1A1, ATP1B1, ATP2A2, ATP5F1A, ATP5MC3, ATP6AP1, ATP6V0A4, ATP6V0D1, ATP6V0E2, ATP6V1D, ATP7B, ATP8B1, ATP8B2, ATRAID, ATXN7L1, ATXN7L2, AURKA, AURKAIP1, AURKB, AXIN2, B3GALNT2, B3GALT4,
B3GAT3, B4GALNT2, B4GALT4, BACH2, BANF1, BANK1, BANP, BATF, BAZ1B, BAZ2B, BBC3, BBS12, BCAR1, BCAR3, BCAR4, BCAS1, BCAS2, BCCIP, BCL2L13, BCL3, BCL6, BCL7A, BDH1, BDKRB1, BEND5,
BICDL2, BLCAP, BLNK, BLOC1S2, BLTP1, BLTP2, BLZF1, BMF, BMS1, BNIPL, BOLA2P3, BRAF, BRAP, BRD2, BRINP3, BRINP3-DT, BRIP1, BRIX1, BRWD1, BSG, BTAF1, BTBD19, BTN3A3, BUB3, BZW1,
BZW2, C10orf88, C12orf76, C1orf174, C1orf21, C1orf226, C1orf74, C2CD3, C4orf33, C4orf46, C6orf141, C6orf52, C6orf62, C9orf152, C9orf43, C9orf85, CA12, CAB39L, CACTIN, CACUL1, CADM1, CAGE1, CALHM2, CALM2, CAMK2A,
CAPN14, CAPZB, CARD14, CASC11, CASD1, CASP8AP2, CASTOR3P, CBFA2T3, CBFB, CBLB, CBLN3, CBR4, CCDC12, CCDC122, CCDC142, CCDC146, CCDC15, CCDC159, CCDC174, CCDC183, CCDC192, CCDC51, CCDC85C, CCDC86, CCDC9,
CCDC90B, CCNH, CCNI, CCNK, CCNL1, CCNY, CCT3, CCT6A, CCT6B, CCT6P1, CCT8, CD274, CD2BP2, CD46, CD55, CDC42EP4, CDC42SE1, CDC45, CDC50A, CDCA3, CDCA8, CDH13-AS2, CDIN1, CDK19, CDK5RAP2,
CDK5RAP3, CDKN2C, CDS1, CDS2, CEACAM19, CEBPB-AS1, CEBPZ, CEBPZOS, CELSR3, CENPF, CENPL, CENPM, CENPO, CENPT, CENPW, CEP128, CEP170B, CEP250, CEP44, CEP83, CEP85, CERT1, CETN3, CETN3-AS1, CFAP119,
CFAP20, CFAP206, CFAP20DC, CFAP276, CFAP45, CFAP57, CFAP90, CFDP1, CFLAR, CGGBP1, CGN, CHCHD5, CHD1L, CHD2, CHD3, CHD8, CHMP4C, CHMP7, CHPF, CHRM1-AS1, CHTF18, CIAO3, CIB1, CISD3, CLASP1,
CLCN3, CLDN4, CLEC2A, CLHC1, CLN3, CLN8, CLN8-AS1, CLNK, CLNS1A, CLSTN3, CLTC, CMTR2, CNBD2, CNNM4, CNOT12, CNOT2, CNOT8, CNOT9, CNP, CNPY2, CNTRL, COA1, COA5, COASY, COG3,
COG8, COIL, COL18A1, COL4A2, COL9A3, COMMD3, COMT, COPB2, COPB2-DT, COPS5, COQ10B, COQ8A, COQ8B, CORO2B, COX16, COX20, COX5B, COX6A1, COXFA4, CRACDL, CRACR2A, CRACR2B, CRAMP1, CREB3L4, CREBZF,
CRISP3, CRYBG2, CRYBG3, CRYZ, CS, CSDE1, CSNK1A1, CSNK1G2, CSNK2B, CSPP1, CSTF1, CTF1, CTNNBIP1, CTNS, CTR9, CTSB, CTSH, CUEDC1, CUL3, CYB561, CYB5D1, CYC1, CYCS, CYP4B1, CYP4F8,
CYREN, CYSRT1, DAAM1, DAB1, DAB2IP, DAG1, DAP3, DARS2, DAZAP1, DAZAP2, DCAF17, DCAKD, DCTPP1, DCUN1D4, DDR1, DDX11, DDX39A, DDX5, DEDD2, DENND4A, DENND5B-AS1, DEPDC1-AS1, DEPDC4, DERL2, DET1,
DGKA, DHRS7B, DHX29, DHX30, DHX57, DHX8, DIDO1, DIS3, DISC1, DLD, DLEU2, DLG1, DLG2, DLG5, DLGAP4, DMAC2, DNAAF1, DNAAF10, DNAH3, DNAI1, DNAI4, DNAI7, DNAJA2, DNAJA2-DT, DNAJA4,
DNAJB1, DNAJC16, DNAJC17, DNAJC19, DNAJC2, DNAJC5B, DNAL1, DNASE1, DNMBP, DNMT1, DNPEP, DOCK4, DOP1B, DPCD, DPH2, DPM1, DRC10, DRG2, DSCAM-AS1, DST, DTD1, DTX2P1-UPK3BP1-PMS2P11, DUS4L, DUSP10, DUSP16,
DUSP19, DUT, DYNLL1, DYNLT4, DYRK4, DZANK1, E2F2, EBAG9, EBNA1BP2, EBPL, ECE2, ECH1, ECI1, ECT2, EDEM3, EEA1, EEF1B2, EEF1DP1, EEF2K, EFCAB14, EFCAB7, EFHC1, EFNA1, EGF, EGILA,
EGOT, EHBP1, EHD4, EHF, EID2, EID2B, EIF1AD, EIF2A, EIF2AK2, EIF2AK4, EIF2B1, EIF2B2, EIF2B5, EIF2D, EIF2S1, EIF3J, EIF3J-DT, EIF4ENIF1, EIF4G1, EIPR1, ELAPOR1, ELF1, ELF3, ELF5, ELK2AP,
ELOF1, ELOVL1, ELOVL5, ELOVL7, ELP3, EMC1-AS1, EMC9, EME1, ENC1, ENDOV, ENOPH1, ENSA, ENSG00000100101, ENSG00000111780, ENSG00000115239, ENSG00000119812, ENSG00000120341, ENSG00000120709, ENSG00000140650, ENSG00000144785, ENSG00000159216, ENSG00000168852, ENSG00000174840, ENSG00000184220, ENSG00000187534,
ENSG00000196951, ENSG00000203709, ENSG00000213594, ENSG00000213904, ENSG00000214439, ENSG00000214900, ENSG00000215067, ENSG00000215483, ENSG00000215878, ENSG00000216519, ENSG00000216621, ENSG00000223396, ENSG00000223745, ENSG00000224093, ENSG00000224614, ENSG00000224647, ENSG00000224758, ENSG00000224786, ENSG00000225046, ENSG00000225442, ENSG00000225511, ENSG00000225642, ENSG00000225745, ENSG00000226419, ENSG00000227036,
ENSG00000227468, ENSG00000227486, ENSG00000227540, ENSG00000228043, ENSG00000228236, ENSG00000228242, ENSG00000228265, ENSG00000228350, ENSG00000228481, ENSG00000228791, ENSG00000228917, ENSG00000228918, ENSG00000229155, ENSG00000229325, ENSG00000229473, ENSG00000229625, ENSG00000229766, ENSG00000229970, ENSG00000230091, ENSG00000230124, ENSG00000230530, ENSG00000231196, ENSG00000231294, ENSG00000231468, ENSG00000232104,
ENSG00000232238, ENSG00000232445, ENSG00000233124, ENSG00000233396, ENSG00000233780, ENSG00000233937, ENSG00000234261, ENSG00000234494, ENSG00000234678, ENSG00000234699, ENSG00000235549, ENSG00000235645, ENSG00000235685, ENSG00000235790, ENSG00000235944, ENSG00000236307, ENSG00000236677, ENSG00000237054, ENSG00000237138, ENSG00000237276, ENSG00000237945, ENSG00000239523, ENSG00000239556, ENSG00000239969, ENSG00000241143,
ENSG00000241362, ENSG00000242136, ENSG00000242314, ENSG00000242737, ENSG00000243300, ENSG00000244239, ENSG00000244300, ENSG00000244541, ENSG00000245322, ENSG00000245330, ENSG00000245468, ENSG00000245750, ENSG00000245904, ENSG00000245910, ENSG00000247199, ENSG00000247317, ENSG00000249116, ENSG00000249345, ENSG00000249572, ENSG00000250299, ENSG00000250599, ENSG00000250938, ENSG00000253603, ENSG00000254010, ENSG00000254233,
ENSG00000254275, ENSG00000254286, ENSG00000254333, ENSG00000254367, ENSG00000255139, ENSG00000255234, ENSG00000255507, ENSG00000256030, ENSG00000256128, ENSG00000256594, ENSG00000256643, ENSG00000256646, ENSG00000256904, ENSG00000256950, ENSG00000256966, ENSG00000257303, ENSG00000257512, ENSG00000258077, ENSG00000258104, ENSG00000258244, ENSG00000258457, ENSG00000258566, ENSG00000258704, ENSG00000258748, ENSG00000258790,
ENSG00000258881, ENSG00000259080, ENSG00000259088, ENSG00000259132, ENSG00000259155, ENSG00000259354, ENSG00000259441, ENSG00000259562, ENSG00000259669, ENSG00000259943, ENSG00000260219, ENSG00000260233, ENSG00000260239, ENSG00000260249, ENSG00000260443, ENSG00000260479, ENSG00000260526, ENSG00000260899, ENSG00000260927, ENSG00000261002, ENSG00000261067, ENSG00000261242, ENSG00000261606, ENSG00000261832, ENSG00000262481,
ENSG00000262962, ENSG00000263020, ENSG00000263809, ENSG00000263884, ENSG00000263917, ENSG00000264545, ENSG00000264920, ENSG00000265982, ENSG00000267135, ENSG00000267174, ENSG00000267179, ENSG00000267280, ENSG00000267334, ENSG00000267395, ENSG00000267472, ENSG00000267561, ENSG00000267598, ENSG00000268744, ENSG00000268790, ENSG00000268858, ENSG00000268870, ENSG00000269038, ENSG00000269549, ENSG00000269590, ENSG00000269921,
ENSG00000270177, ENSG00000270252, ENSG00000270507, ENSG00000270518, ENSG00000271099, ENSG00000271849, ENSG00000272205, ENSG00000272617, ENSG00000272645, ENSG00000272647, ENSG00000272662, ENSG00000272752, ENSG00000272772, ENSG00000272869, ENSG00000272921, ENSG00000272967, ENSG00000273015, ENSG00000273269, ENSG00000273291, ENSG00000273297, ENSG00000273904, ENSG00000274086, ENSG00000274265, ENSG00000275198, ENSG00000275634,
ENSG00000275645, ENSG00000275693, ENSG00000276418, ENSG00000276576, ENSG00000276958, ENSG00000278952, ENSG00000278966, ENSG00000279086, ENSG00000279378, ENSG00000279591, ENSG00000279629, ENSG00000279703, ENSG00000279859, ENSG00000279865, ENSG00000279962, ENSG00000279966, ENSG00000280003, ENSG00000280032, ENSG00000280138, ENSG00000280277, ENSG00000280311, ENSG00000280365, ENSG00000281676, ENSG00000283000, ENSG00000283156,
ENSG00000283234, ENSG00000283299, ENSG00000283549, ENTPD1-AS1, ENY2, EPB41L1, EPB42, EPCIP-AS1, EPHA1, EPIC1, EPN2, EPN3, EPS8, ERAL1, ERBB2, ERBB3, ERBIN, ERCC1, ERGIC1, ERGIC2, ERH, ERLEC1, ERP27, ERVW-1, ESCO1,
ESF1, ESR1, ESR2, ESRP2, ESS2, ETFDH, ETFRF1, EVA1C, EVPL, EVPLL, EWSR1, EXO1, EXOC4, EXOC8, EXOG, EXOSC10, EXOSC2, EXOSC8, EXTL2, EYA2, EYA3, FAF1, FAF2, FAM110C, FAM174B,
FAM178B, FAM185A, FAM217B, FAM220A, FAM222B, FAM234B, FAM32A, FAM3B, FAM3D, FAM47E, FAM76B, FAN1, FARSB, FAU, FAXDC2, FBRS, FBXL12, FBXL17, FBXL19, FBXL5, FBXO24, FBXO27, FBXO36, FBXO38, FBXO41,
FBXW11, FCF1, FCHO2, FCHSD1, FDXR, FEM1A, FER1L4, FEZF1, FEZF1-AS1, FGD3, FGF12, FICD, FIRRM, FKBP2, FKBP4, FKBP8, FMN1, FMR1, FNBP4, FNIP2, FOSL2, FOSL2-AS1, FOXA1, FOXJ3, FOXK2,
FOXN3, FOXP2, FREM2, FRMD4B, FRMD6, FRRS1, FUCA1, FURIN, FUZ, FXYD6-AS1, FYN, FZD1, G3BP1, G3BP2, GANC, GAR1, GAR1-DT, GART, GAS5, GAS6, GASK1B, GASK1B-AS1, GATA2, GATAD2B, GCFC2,
GCOM1, GDF5, GDF9, GDPGP1, GEMIN6, GET1, GFM1, GFPT2, GGCT, GGPS1, GGT1, GGT6, GHDC, GIGYF2, GIN1, GINS2, GJB3, GLI1, GLI3, GLOD5, GMEB1, GMFB, GMPS, GNAS, GNL1,
GNPDA2, GOLGA3, GOLGA4-AS1, GOLGA5, GOLT1B, GORAB, GORAB-AS1, GOSR1, GOT1, GOT1-DT, GPANK1, GPATCH11, GPATCH3, GPNMB, GPR108, GPR156, GPR160, GPR19, GPR37, GPRC5A, GPRC5C, GPRC5D-AS1, GPSM3, GRAMD1C, GRAMD2B,
GRHL1, GRHL2, GRHL2-DT, GTF2A1, GTF2A1-AS1, GTF2A2, GTF2H3, GTF2IRD1P1, GTF3C1, GTF3C2, GTF3C2-AS2, GTF3C3, GULP1, GZF1, H2AC21, H2AC25, H2AC9P, H2AZ1, H2BC6, H2BC8, H3-3B, H3C12, HACD1, HACD2, HACE1,
HADHA, HADHB, HAPSTR1, HARBI1, HAX1, HBA1, HBS1L, HCG15, HDAC5, HDAC8, HDLBP, HEATR4, HEATR5B, HEBP2, HELQ, HEMK1, HERC3, HEXD, HIKESHI, HINFP, HIPK1, HIPK1-AS1, HMBOX1, HMGA1, HMGB2,
HMGCR, HMGN2, HMOX2, HNMT, HNRNPA1, HNRNPA3, HNRNPC, HNRNPDL, HNRNPF, HNRNPH1, HNRNPL, HNRNPUL2, HNRNPUL2-BSCL2, HOPX, HPS3, HPSE, HRCT1, HRH1, HSD17B4, HSDL1, HSDL2, HSP90AA1, HSP90B1, HSPA1B, HSPA4L,
HSPA5, HSPA5-DT, HSPA8, HSPBAP1, HSPD1, HUS1, HYCC1, HYCC2, IBA57, ICA1, ID1, IFNAR1, IFT70A, IFT88, IFTAP, IGF1R, IGF2BP2-AS1, IGFL2-AS1, IGHE, IGHEP1, IGSF1, IGSF23, IGSF9, IK, IKBKE,
IKBKG, IL10RB, IL17RE, IL1RN, IL23A, IL36RN, IL5, IMMT, IMPDH1, ING4, INKA1, INO80C, INPP4B, INPP5D, INTS2, INTS4, INTS9, IP6K2, IPO11, IPO13, IPO8, IQANK1, IQCE, IQCH, IQCK,
IQSEC1, IRAK4, IRGQ, IRX4, ISCU, ISG20L2, ISL2, ISY1, ISY1-RAB43, ISYNA1, ITFG2, ITGB3BP, ITGB5, ITGB8, ITPR1, ITPR1-DT, ITSN1, IYD, JAG1, JKAMP, JUP, KANSL1L, KARS1, KATNAL2, KAZALD1,
KAZN, KBTBD6, KBTBD6-DT, KCNC3, KCNJ13, KCNV1, KCTD1, KCTD11, KCTD21-AS1, KDM1B, KDM5A, KDM5C, KDM6B, KDM8, KIAA0319L, KIAA0513, KIAA0825, KIAA1217, KIF16B, KIF18B, KIF26A, KIF5C, KIFC2, KIFC3, KLC1,
KLF6, KLHDC4, KLHL25, KLHL26, KLHL27, KLHL42, KLK12, KMT2A, KMT2D, KMT5A, KMT5C, KNTC1, KPNA4, KRABD1, KRIT1, KRT18P46, KRT18P57, KRT19, KRT7, KRT7-AS, KRT8, KRT80, KRTAP3-1, KRTDAP, KYAT1,
L2HGDH, L3HYPDH, L3MBTL2, LACC1, LAD1, LAMB1, LAMTOR3, LARP1, LARP7, LARS1, LCA5, LCMT2, LDHB, LDLRAD4, LFNG, LGALS3BP, LIAS, LIG4, LIMA1, LIMCH1, LIN7B, LINC00216, LINC00240, LINC00339, LINC00543,
LINC00869, LINC00879, LINC00885, LINC00886, LINC00898, LINC00967, LINC01133, LINC01144, LINC01275, LINC01322, LINC01342, LINC01354, LINC01392, LINC01431, LINC01559, LINC01634, LINC01635, LINC01844, LINC01978, LINC02098, LINC02168, LINC02226, LINC02331, LINC02343, LINC02408,
LINC02652, LINC02756, LINC02875, LINC02950, LINC03013, LINC03014, LINC03015, LINC03033, LINC03040, LITAF, LLGL2, LMBR1L, LMCD1, LMNTD1, LMO4, LNC-LBCS, LNCTAM34A, LOC100128770, LOC100129554, LOC100129589, LOC100129607, LOC100419318, LOC100420983, LOC100507250, LOC100533667,
LOC100652758, LOC101927344, LOC101927609, LOC101927702, LOC101929609, LOC105274304, LOC105369728, LOC105370103, LOC105370777, LOC105372480, LOC105372710, LOC105375303, LOC105379109, LOC107984948, LOC107985535, LOC124900414, LOC124900425, LOC124900430, LOC124900530, LOC124900559, LOC124901405, LOC124901990, LOC124902108, LOC124902453, LOC124902629,
LOC124903956, LOC124904411, LOC127814295, LOC388282, LOC93429, LOC93463, LOXL1-AS1, LPAR5, LPP, LRATD2, LRCH4, LRFN4, LRIG2, LRIG2-DT, LRP10, LRPPRC, LRRC23, LRRC37A5P, LRRC49, LRRC57, LRRC8E, LRRFIP1, LRRFIP2, LTBP3, LTBR,
LURAP1L, LURAP1L-AS1, LYRM1, LYRM2, MACC1, MACF1, MACIR, MACROD1, MAD2L1, MADD, MAGT1, MAIP1, MALL, MAN2A1, MANF, MANSC1, MAP2K5, MAP3K11, MAP3K7, MAP4K3-DT, MAP4K5, MAPDA, MAPK10, MAPK6, MAPK6-DT,
MARCHF7, MARK2, MASTL, MATCAP2, MBD5, MBP, MBTD1, MCC, MCCC1, MCCC2, MCF2L2, MCFD2, MCM3, MCM9, MCOLN1, MCRIP2, MCTP2, MCTS1, MDFI, MDH1, MDM2, MEAK7, MED19, MED28, MED28-DT,
MED29, MED8, MEF2C-AS1, MEGF6, MEMO1, MESP1, MEST, METRNL, METTL17, METTL18, METTL23, METTL25B, METTL26, METTL2A, METTL2B, METTL8, MFN1, MFSD6, MGAT1, MGAT5, MGME1, MGP, MGRN1, MICAL1, MIDEAS,
MIF, MIGA1, MIOS, MIR1289-1, MIR141, MIR194-2HG, MIR200C, MIR200CHG, MIR203A, MIR205HG, MIR3912, MIR4259, MIR4458HG, MIR4512, MIR4513, MIR4521, MIR4530, MIR4669, MIR4708, MIR4754, MIR4757, MIR4799, MIR4999, MIR5684, MIR5700,
MIR6070, MIR635, MIR6744, MIR6784, MIR9-1HG, MIR9-3HG, MIR933, MIR99AHG, MIRLET7IHG, MIS12, MISFA, MLF2, MMADHC, MMS22L, MOCS3, MOK, MON1B, MON2, MORN2, MPHOSPH10, MPHOSPH10P1, MPHOSPH9, MPIG6B, MPRIP, MPV17,
MPV17L2, MPZL2, MRPL11, MRPL13, MRPL19, MRPL24, MRPL27, MRPL32, MRPL33, MRPL36, MRPL42, MRPL48, MRPL49, MRPL53, MRPL54, MRPL9, MRPS10, MRPS16, MRPS18B, MRPS18C, MRPS2, MRPS22, MRPS25, MRPS27, MRPS28,
MRPS33, MRS2, MSANTD4, MSL2, MTA1, MTAP, MTBP, MTERF1, MTERF2, MTF2, MTIF3, MTO1, MTREX, MTSS2, MTUS1, MUC13, MXD3, MYBPC1, MYCBP2, MYG1, MYL12-AS1, MYL12B, MYL6, MYL6B, MYO10,
MYO15B, MYO1A, MYO5B, MYO9A-AS1, MYORG, MYRIP, MYZAP, N4BP2, NAA15, NAA38, NAALADL2, NADK, NAGA, NAGK, NAIF1, NAPA, NAV2, NBN, NBPF1, NBPF3, NCDN, NCEH1, NCF4-AS1, NCOA1, NCOA2,
NCOR2, NDC1, NDRG1, NDUFA2, NDUFA3, NDUFA6, NDUFA6-DT, NDUFAF1, NDUFAF5, NDUFAF7, NDUFB3, NDUFB7, NDUFC1, NDUFS1, NDUFS2, NDUFS6, NDUFV2-AS1, NEB, NEBL, NECAP1, NECTIN4, NEDD4L, NEIL1, NEK1, NEK10,
NEK2, NEK5, NEK8, NEK9, NELFCD, NELFE, NEMF, NEU1, NEURL4, NFATC4, NFE2L1, NFE2L2, NFIA, NFKBIA, NFKBIB, NFKBIE, NFKBIZ, NFYA, NFYC, NGEF, NHLRC3, NHSL1, NHSL3, NIP7, NIPA1,
NIPAL1, NIPSNAP1, NKIRAS1, NLGN1, NLGN2, NLN, NME1, NME1-NME2, NME7, NMRAL1, NMRK1, NMT1, NOL11, NOL12, NOP2, NOSIP, NPM1, NPTX1, NR1H2, NR2C1, NR2F6, NR4A3, NRDC, NRP2, NRXN1,
NSMAF, NT5C3A, NT5DC2, NT5DC3, NTMT1, NUB1, NUBP2, NUCLEOLIN, NUDCD1, NUDT21, NUDT6, NUDT8, NUDT9, NUF2, NUMA1, NUP107, NUP155, NUP42, NUP43, NUP58, NXN, NXT1, OARD1, OAZ3, OBI1,
OCIAD1, ODAD3, ODAD4, ODAM, ODF2L, OGFOD1, OGFOD3, OGT, OMA1, ONECUT2, ORC4, ORMDL1, OSBP, OSBPL10, OSBPL8, OSCAR, OSTF1, OTUD5, OTUD6B, OTUD6B-AS1, OTUD7B, OTX1, OVOL1, OVOL1-AS1, OVOL2,
OVOS2P, OXSR1, P2RX7, PA2G4, PACC1, PACRGL, PACSIN2, PACSIN3, PAEP, PAF1, PAFAH2, PAICS, PAK1IP1, PAK4, PAN2, PANK3, PARD3, PARK7, PARL, PARP10, PART1, PATJ, PATZ1, PAWR, PAXBP1,
PBX1, PCBP1, PCBP1-AS1, PCBP2, PCDH1, PCF11, PCGF3-AS1, PCLAF, PCM1, PCNA, PCNX2, PCNX3, PDCD2, PDE4C, PDE4D, PDE4DIP, PDE9A, PDGFB, PDHB, PDLIM2, PDSS1, PDXDC1, PDXDC2P, PDXDC2P-NPIPB14P, PECR,
PEF1, PELI3, PEX1, PEX11A, PEX13, PEX16, PEX26, PFKFB4, PFKM, PGGT1B, PGLYRP2, PGR, PGRMC2, PHB1, PHC1, PHF12, PHF14, PHF21A, PIBF1, PIERCE1, PIGA, PIGF, PIGG, PIGN, PIK3AP1,
PIK3C2A, PIK3C2G, PIK3C3, PIM1, PIM2, PIP4K2B, PIP4P2, PIP5K1A, PIP5K1B, PIPOX, PISD, PIWIL2, PJA2, PKM, PKP1, PKP2, PLA2G4B, PLA2G6, PLA2G7, PLCXD1, PLEC, PLEKHA6, PLEKHB1, PLEKHB2, PLEKHF2,
PLEKHG1, PLEKHG3, PLEKHH3, PLPP3, PLSCR3, PLXNB1, PLXNB2, PMEL, PMM1, PMPCB, PMS1, PMS2, PNISR, PNN, PNO1, PNPT1, POC5, POLDIP3, POLE3, POLG2, POLK, POLR1B, POLR1G, POLR2B, POLR2H,
POLR2K, POLR3B, POLR3F, POLR3GL, POP1, POP5, POP7, POU2F1, POU2F3, POU6F1, PPARD, PPFIA3, PPFIBP1, PPHLN1, PPIG, PPIL2, PPIP5K2, PPM1A, PPM1B, PPP1CB, PPP1R10, PPP1R13L, PPP1R15B, PPP1R35-AS1, PPP1R3D,
PPP2CA, PPP2R2C, PPP2R3C, PPP2R5C, PPP2R5E, PPP3CA, PPP4R3A, PPP4R3B, PPP4R3B-DT, PPRC1, PRANCR, PRDM1, PRDX5, PRECSIT, PRIM2, PRKAR1A, PRKCD, PRKCE, PRKCH, PRKCI, PRKCSH, PRKG2-AS1, PRKRIP1, PROM2, PRORP,
PROSER1, PROSER2-AS1, PRP4K, PRPF31, PRPF40A, PRPF40B, PRPSAP1, PRR15L, PRR3, PRR5L, PRRT1B, PRSS22, PRSS27, PSAT1, PSCA, PSD4, PSMA2, PSMA3-AS1, PSMA5, PSMB1, PSMB5, PSMB7, PSMC2, PSMC3IP, PSMC4,
PSMD14, PSMD14-DT, PSMD5, PSMD7, PSMD7-DT, PSMD9, PSME2P3, PSME3, PSMG4, PSPH, PSTK, PTBP1, PTCD2, PTCH1, PTEN, PTGES3, PTK2B, PTPN14, PTPN21, PTPN4, PTPRA, PTPRG, PTRH2, PTRHD1, PUM2,
PUS7L, PYM1, PYROXD2, QARS1, QRFP, RAB11A, RAB11B, RAB11B-AS1, RAB25, RAB30, RAB30-DT, RAB5B, RAB6C-AS1, RABEP2, RABL3, RACGAP1, RAD1, RAD21, RAD51AP2, RAD52, RAD54L, RAD9B, RAET1L, RAF1, RALBP1,
RALY, RANGAP1, RAP1B, RAP2B, RASAL1, RASAL2, RASGEF1C, RASGRP2, RBBP4, RBBP5, RBBP8, RBBP8NL, RBCK1, RBL2, RBM20, RBM27, RBM27-POU4F3, RBM3, RBM47, RBM48, RC3H1, RC3H2, RCAN1, RCCD1, RDH5,
RECQL, RECQL5, REEP5, RELCH, REPIN1-AS1, REXO2, RFC4, RFX1, RFX3, RGL1, RGL2, RGS3, RGS5, RHBDD3, RHBG, RHOA, RHOC, RIDA, RIMOC1, RIN3, RIOK1, RIOX2, RIPOR1, RN7SKP175, RN7SKP193,
RN7SKP194, RN7SL346P, RN7SL496P, RN7SL519P, RNA5SP146, RNA5SP21, RNA5SP46, RNA5SP89, RNASEK, RNASEK-C17orf49, RNF10, RNF121, RNF125, RNF126, RNF13, RNF181, RNF186, RNF213-AS1, RNF216, RNF216P1, RNF222, RNF224, RNF225, RNF24, RNF32,
RNF39, RNF40, RNF43, RNFT1, RNFT1-DT, RNFT2, RNGTT, RNH1, RNU2-17P, RNU2-2, RNU2-51P, RNU4-2, RNU5B-1, RNU5D-1, RNU5E-4P, RNU5E-6P, RNU6-2, RNU6-228P, RNU6-563P, RNU6-616P, RNU6-8, RNU6-89P, RNU6-937P, RNU6-951P, RNU7-134P,
RNU7-35P, RNVU1-19, RNVU1-2, RNVU1-6, RO60, ROCK2, ROGDI, RPA3, RPAP1, RPF2, RPL11, RPL12, RPL13, RPL13A, RPL15, RPL18, RPL18AP4, RPL22, RPL23AP77, RPL24, RPL26, RPL27A, RPL29, RPL31, RPL32P3,
RPL32P30, RPL34, RPL34-DT, RPL37, RPL37A, RPL37A-DT, RPL41, RPL5P7, RPL7L1, RPL7L1P8, RPL7P56, RPL9, RPL9P14, RPLP1, RPN2, RPP38, RPRD1B, RPS10, RPS14, RPS15A, RPS16, RPS17, RPS18, RPS19BP1, RPS20,
RPS26, RPS27A, RPS3A, RPS5, RPS6KB1, RPS9, RPTOR, RPUSD3, RRS1, RRS1-DT, RSBN1L, RSRC2, RSU1, RTKN, RTN4, RWDD1, S100A10, S100A11, S100A16, S100P, SACK1A, SACM1L, SAE1, SAMHD1, SAMM50,
SAMTOR, SAP30BP, SAPCD2, SART1, SART3, SBNO1, SCAF11, SCAMP4, SCAND1, SCLT1, SCNN1A, SCOC, SCRIB, SCRN3, SCUBE2, SCYL2, SCYL3, SDCBP2, SDHA, SDHB, SEC11C, SEC14L5, SEC23B, SEC24C, SEC61B,
SEC61G, SEC61G-DT, SELENOI, SEMA3C, SEMA3F, SEMA4A, SEMA4B, SEMA6A, SENP1, SENP2, SEPTIN2, SEPTIN7P13, SEPTIN9, SERBP1, SERF2, SERP1, SETD1A, SETD3, SETD4, SETD5, SETDB1, SETDB2, SF1, SF3B4, SFI1,
SFR1, SFT2D3, SFTA2, SGMS2, SH2D3A, SH2D5, SH3BGRL2, SH3PXD2B, SH3TC2, SH3TC2-DT, SHISA5, SHPRH, SHROOM3, SIAH2, SIDT1, SIGIRR, SIN3A, SINHCAF, SIRAL2, SIRT2, SKIC2, SKIC8, SKOR1-AS1, SLC11A2, SLC12A9,
SLC16A13, SLC16A3, SLC17A5, SLC1A5, SLC22A11, SLC23A1, SLC25A12, SLC25A25, SLC25A3, SLC25A36, SLC25A37, SLC25A38, SLC25A42, SLC25A45, SLC25A53, SLC26A11, SLC28A2-AS1, SLC2A1, SLC2A11, SLC30A4, SLC30A7, SLC30A9, SLC35A3, SLC35A4, SLC35B1,
SLC35B3, SLC35D4, SLC35E1, SLC39A1, SLC39A2, SLC39A9, SLC3A2, SLC41A3, SLC44A2, SLC44A3-AS1, SLC4A1AP, SLC4A7, SLC52A3, SLC5A6, SLC6A12-AS1, SLC6A6, SLC7A6, SLC7A8, SLC9A1, SLF1, SLIRP, SLIT2, SMAD3-AS1, SMAGP, SMARCC2,
SMARCD2, SMC5, SMCR8, SMG5, SMG6, SMG8, SMIM30, SMIM31, SMIM7, SMTNL2, SNAP47, SNAPC5, SNCAIP-AS3, SNHG31, SNORA38, SNORA7A, SNORD54, SNRNP48, SNRPB2, SNRPD3, SNRPE, SNRPF, SNRPF-DT, SNUPN, SNX11,
SNX31, SNX5, SOCS5, SON, SORBS2, SORD2P, SORT1, SOS1, SOX2, SOX2-OT, SP2, SP4, SP8, SPAG1, SPAG17, SPATA17, SPATA2, SPC24, SPC25, SPDL1, SPECC1, SPECC1-DT, SPECC1L, SPG11, SPMAP2,
SPNS1, SPOPL, SPPL2B, SPRED2, SPRING1, SPRTN, SPSB3, SPTLC1, SPTLC2, SPTLC3, SPTSSB, SPTY2D1, SQSTM1, SRC, SRCAP-AS1, SREBF1, SRI, SRP19, SRP54, SRP68, SRP72, SRP72P2, SRPRB, SRRM1, SRRM2,
SRRM5, SRSF10, SRSF5, SRSF9, SSR4P1, SSX2IP, STAG3L5P, STAP2, STARD10, STAT2, STAT3, STIM2, STK11IP, STK40, STPG1, STRADA, STRN4, STX11, STX17, STX19, STX3, STX5, STX5-DT, STYX, SUCLG1,
SUCO, SUGT1, SUGT1-DT, SUGT1P3, SULT2B1, SULT6B1, SUPT4H1, SUPT5H, SUPT7L, SUPV3L1, SUV39H1, SUV39H2, SVOPL, SWT1, SYBU, SYDE2, SYNCRIP, SYNE2, SYNGR2, SYS1, SYS1-DBNDD2, SYT12, SYT7, SYT8, SYTL1,
SYTL2, SYTL5, SYVN1, SZT2, TAB3, TACC2, TACR1-AS1, TADA1, TAF13, TAF1A, TAF1A-AS1, TAF1B, TAFA2, TAOK1, TARS1, TARS2, TASOR2, TBC1D15, TBC1D22A, TBC1D8, TBCD, TBK1, TBL1X, TBL1XR1, TBL3,
TBP, TBPL1, TCF15, TCF25, TCF7L2, TCN2, TCTA, TDH-AS1, TDRD5, TEAD3, TECR, TEN1, TENT2, TERF2, TEX261, TFAP2A, TFAP2B, TFAP2C, TFB1M, TFPT, TGFBRAP1, TGIF1, TGM1, THADA, THAP1,
THAP11, THAP7, THAP7-AS1, THAP8, THOC1, THOC2, THRB, THSD4, THUMPD1, THUMPD3-AS1, TIMMDC1, TINF2, TIPARP, TIPIN, TJP1, TJP2, TLCD1, TLL2, TM2D1, TM2D2, TMA16, TMA7, TMBIM1, TMC1, TMC6,
TMC8, TMCC1, TMCC1-DT, TMED10, TMED3, TMEM101, TMEM105, TMEM134, TMEM140, TMEM167B, TMEM167B-DT, TMEM185B, TMEM186, TMEM198, TMEM210, TMEM238L, TMEM254, TMEM256, TMEM259, TMEM26, TMEM266, TMEM30A-DT, TMEM33, TMEM39A, TMEM40,
TMEM54, TMEM62, TMEM79, TMEM87A, TMEM91, TMEM94, TMPRSS11E, TMPRSS11F, TMPRSS12, TMPRSS13, TMPRSS4, TMT1A, TMTC2, TMX2, TMX2-CTNND1, TMX4, TNFAIP2, TNFSF9, TNK2, TNKS2, TNKS2-DT, TNRC6C, TNS3, TOMM40, TOMM5,
TOMM7, TOP3A, TOR1A, TOR1AIP1, TPCN1, TPD52, TPMT, TPRKB, TRA2A, TRAF3IP2, TRAF4, TRAF7, TRAK1, TRAPPC8, TRAPPC9, TREX1, TRIM2, TRIM45, TRIOBP, TRIP10, TRIP11, TRIP12, TRIP4, TRMT11, TRMT112,
TRMT1L, TRPC4AP, TRPM1, TRPM4, TSACC, TSC22D2, TSFM, TSLIG1, TSLIG2, TSN, TSPAN9, TSSC4, TSTD1, TTC14, TTC14-DT, TTC17, TTC27, TTC31, TTC41P, TTC5, TTC9C, TTI1, TTI2, TTK, TUBB2B,
TUBD1, TUFT1, TULP3, TXNL1, TYRO3, TYSND1, TYW3, UAP1, UBA1, UBAC1, UBAC2, UBAC2-AS1, UBALD2, UBE2A, UBE2D3, UBE2L6, UBE2Z, UBE4A, UBE4B, UBL4A, UBN2, UBR4, UBXN2A, UCHL5, UEVLD,
UFC1, UFD1, UFSP1, UGP2, UIMC1, ULBP3, ULK3, ULK4, UMAD1, UMODL1, UNC13D, UNK, UPF2, UPK2, UPK3B, UPP1, UQCC1, UQCC4, UQCRQ, URB1, UROS, USB1, USE1, USO1, USP15,
USP30, USP37, USP48, UTRN, UVRAG, UXT, VAC14, VAMP5, VCX2, VDAC3, VEPH1, VGLL4, VIRMA, VIRMA-DT, VMP1, VPS13A, VPS28, VPS29, VPS39, VPS41, VPS50, VPS51, VPS52, VRK2, VRK3,
VSIG10L, VTI1A, VTRNA1-1, WARS2, WARS2-AS1, WBP1, WBP2, WBP4, WDFY2, WDPCP, WDR11, WDR11-DT, WDR13, WDR20, WDR3, WDR59, WDR5B, WDR5B-DT, WDR6, WDR62, WDR7, WDR74, WDR75, WDR83, WDR83OS,
WDR89, WDR93, WDSUB1, WIPI1, WNT2B, WSB2, WWC1, WWC2-AS1, WWP1, WWTR1, WWTR1-AS1, XG, XPNPEP1, XPO1, XRCC5, YAE1, YME1L1, YPEL5, YWHAB, YWHAZ, YY1AP1, Y_RNA, Z98884.1, ZBED11, ZBED5,
ZBED5-AS1, ZBED8, ZBED8L, ZBTB17, ZBTB20, ZBTB26, ZBTB35, ZBTB37, ZBTB4, ZBTB41, ZBTB43, ZBTB6, ZBTB7C, ZC3H3, ZCCHC2, ZCCHC7, ZCRB1, ZDHHC1, ZDHHC5, ZDHHC6, ZDHHC7, ZER1, ZFP62, ZGRF1, ZHX2,
ZKSCAN5, ZMPSTE24, ZMYND8, ZNF138, ZNF160, ZNF181, ZNF20, ZNF224, ZNF226, ZNF232, ZNF232-AS1, ZNF266, ZNF274, ZNF282, ZNF319, ZNF33A, ZNF35, ZNF384, ZNF408, ZNF410, ZNF420, ZNF433, ZNF433-AS1, ZNF436-AS1, ZNF44,
ZNF440, ZNF443, ZNF444, ZNF446, ZNF473, ZNF484, ZNF512, ZNF518A, ZNF526, ZNF557, ZNF561, ZNF561-AS1, ZNF576, ZNF608, ZNF627, ZNF629, ZNF641, ZNF655, ZNF669, ZNF689, ZNF692, ZNF695, ZNF700, ZNF721, ZNF764,
ZNF770, ZNF780A, ZNF799, ZNF81, ZNF823, ZNF830, ZNF860, ZNF92, ZNF99, ZNHIT2, ZNHIT6, ZNRD2, ZNRF3, ZRANB2, ZRANB2-DT, ZSCAN5A, ZSCAN5A-AS1, ZSWIM1, ZSWIM5, ZSWIM7, ZWILCH, ZXDC, ZZZ3
